Transcription factor: HDAC10 (histone deacetylase 10)
Species: Homo sapiens
Database: TFLink, small-scale evidence

Targets (1):
- TXNIP (thioredoxin interacting protein): inferred by curator [TRRUST]; PMID 20680488, 29087512
